Set: UTP10
Organism: Saccharomyces cerevisiae
Source: YeastEnrichr library PPI Hubs BioGRID 2018
Set type: interaction partners of the named gene

Genes (94):
RPS1A, UBP10, UTP20, SOF1, RPL10, RRP9, RRP5, NOP15, UTP9, HHT2, MPP10, UBP3, RPL22A, RPS22A, YRA1, HAS1, RPS13, NAN1, UTP4, IMP3, UBC9, HSP104, SKI6, MMS22, NOP58,
BFR1, DSN1, PWP2, PUF3, CSE4, UTP5, RPC82, POL5, RPS26B, MTR3, ENP1, RCL1, UTP18, RPS17B, BUD21, RPS4A, DIA2, RRP45, NOC4, RRS1, ESF1, CBF5, BRE5, STM1, KRR1,
NOP6, RPS17A, UTP21, UTP22, PUF2, FAF1, NMD2, ESF2, EST1, MAK21, SBP1, IMP4, ULP2, NOP1, ISW1, RPS4B, UTP13, SSB1, UTP15, HHT1, VAM6, RRP7, RPL4A, EMG1, UTP8,
CMR1, MRD1, PSG1, NAB2, DHH1, UTP7, HSC82, PDR5, PRP43, CIC1, NOP4, BMS1, UTP10, NOP9, UTP6, NHP2, PAT1, NOP56, SSA1
